Organism: Homo sapiens
Source: miEAA, NPInter precursor

microRNAs (2):
hsa-mir-137, hsa-mir-32

microRNA set: RP11-96D1.11
